Organism: Homo sapiens
Source: miEAA, NPInter mature

microRNAs (1):
hsa-miR-106a-3p

microRNA set: AC093590.1
